Organism: Homo sapiens
Source: singleCellBase
Tissue: Lymph node

Markers, PMID 31402260 (1):
MS4A1

Markers, PMID 32866963 (9):
STMN1, BCL6, MEF2B, CD19, RGS13, ELL3, MS4A1, SERPI9, CD79A

Markers, PMID 32866963 (9):
CD19, CD79A, FKBP11, IRF4, JCHAIN, MS4A1, PRDM1, SEC11C, XBP1

Markers, PMID 32866963 (8):
- TCL1A (TCL1 family AKT coactivator A)
- IGHD (immunoglobulin heavy constant delta)
- IGHM (immunoglobulin heavy constant mu)
- CD79A (CD79a molecule)
- CD19 (CD19 molecule)
- IL4R (interleukin 4 receptor)
- MS4A1 (membrane spanning 4-domains A1)
- CCR7 (C-C motif chemokine receptor 7)

Markers, PMID 32866963 (9):
CR2-, CD19, FCRL5, MS4A1, ITGAX, TBX21, ZEB2, NKG7, CD79A

Markers, PMID 32866963 (6):
- CD19 (CD19 molecule)
- CD24 (CD24 molecule)
- CD27 (CD27 molecule)
- CD79A (CD79a molecule)
- MS4A1 (membrane spanning 4-domains A1)
- TNFRSF13B (TNF receptor superfamily member 13B)

Cell type: B cells, Lymph node
Subtypes: GC B cells; PBs; Na_ve B cells; Activated B cells; Resting memory B cells
Papers: Single-Cell Survey of Human Lymphatics Unveils Marked Endothelial cells Heterogeneity and Mechanisms of Homing for Neutrophils | Human germinal centres engage memory and naive B cells after influenza vaccination
